Relations of Homo sapiens THAP6 in MSigDB transcription factor motif sets, through Pathway Commons

THAP6 has its expression controlled by ALX1; POU3F1; TRAF4.